# inter-parietal joint

Organism: Danio rerio
Source: Alliance of Genome Resources curated wild-type expression
Aspect: zebrafish anatomy

Fibrous joint connecting the parietal bones.

Genes expressed here (5):
- gli1 (GLI family zinc finger 1): (Juvenile:Days 30-44, RNA in situ) PMID:30375332; (Adult, RNA in situ) PMID:30375332
- grem1a (gremlin 1a, DAN family BMP antagonist): (Adult, RNA in situ) PMID:30375332; (Juvenile:Days 30-44, RNA in situ) PMID:30375332
- prrx1a (paired related homeobox 1a): (Adult, RNA in situ) PMID:30375332
- tcf12 (transcription factor 12): (Juvenile:Days 45-89, RNA in situ) PMID:30375332
- twist1b (twist family bHLH transcription factor 1b): (Juvenile:Days 45-89, RNA in situ) PMID:30375332

Identifier: ZFA:0005607
Parent terms: is a fibrous joint; part of cranial vault
